Organism: Homo sapiens
Source: Enrichr library ChEA 2022
Set type: target genes near binding peaks of a transcription factor in ChIP experiments
Resource: https://maayanlab.cloud/chea3/

Genes (127):
- ABHD12B (abhydrolase domain containing 12B)
- ABHD6 (abhydrolase domain containing 6, acylglycerol lipase)
- ACSS2 (acyl-CoA synthetase short chain family member 2)
- AMDHD1 (amidohydrolase domain containing 1)
- ANKRD1 (ankyrin repeat domain 1)
- APCDD1 (APC down-regulated 1)
- ARFIP1 (ARF interacting protein 1)
- ASPSCR1 (ASPSCR1 tether for SLC2A4, UBX domain containing)
- ATP12A (ATPase H+/K+ transporting non-gastric alpha2 subunit)
- AXIN2 (axin 2)
- BMP7 (bone morphogenetic protein 7)
- CDX2 (caudal type homeobox 2)
- CEP78 (centrosomal protein 78)
- CHRNA3 (cholinergic receptor nicotinic alpha 3 subunit)
- CHST13 (carbohydrate sulfotransferase 13)
- CKMT2 (creatine kinase, mitochondrial 2)
- CPXM1 (carboxypeptidase X, M14 family member 1)
- CRABP2 (cellular retinoic acid binding protein 2)
- CRIPTO (cripto, EGF-CFC family member)
- CRYGN (crystallin gamma N)
- CST9 (cystatin 9)
- CTR9 (CTR9 component of Paf1/RNA polymerase II complex)
- CTSZ (cathepsin Z)
- CXCL14 (C-X-C motif chemokine ligand 14)
- CXCR4 (C-X-C motif chemokine receptor 4)
- CXCR6 (C-X-C motif chemokine receptor 6)
- DEPDC7 (DEP domain containing 7)
- DLX2 (distal-less homeobox 2)
- DLX4 (distal-less homeobox 4)
- DOCK11 (dedicator of cytokinesis 11)
- EDAR (ectodysplasin A receptor)
- EFNA4 (ephrin A4)
- EN2 (engrailed homeobox 2)
- ENTPD8 (ectonucleoside triphosphate diphosphohydrolase 8)
- ETV3 (ETS variant transcription factor 3)
- FASLG (Fas ligand)
- FGF19 (fibroblast growth factor 19)
- FGF3 (fibroblast growth factor 3)
- FGF9 (fibroblast growth factor 9)
- FRAS1 (Fraser extracellular matrix complex subunit 1)
- FYN (FYN proto-oncogene, Src family tyrosine kinase)
- GABARAPL1 (GABA type A receptor associated protein like 1)
- GLI3 (GLI family zinc finger 3)
- GPSM2 (G protein signaling modulator 2)
- GSTA4 (glutathione S-transferase alpha 4)
- HSDL1 (hydroxysteroid dehydrogenase like 1)
- HUNK (hormonally up-regulated Neu-associated kinase)
- HYAL1 (hyaluronidase 1)
- ID2 (inhibitor of DNA binding 2)
- IFI27 (interferon alpha inducible protein 27)
- IL10 (interleukin 10)
- IL10RA (interleukin 10 receptor subunit alpha)
- IL17RD (interleukin 17 receptor D)
- KLRG1 (killer cell lectin like receptor G1)
- KRT20 (keratin 20)
- KRT23 (keratin 23)
- KRT71 (keratin 71)
- KRT74 (keratin 74)
- LEF1 (lymphoid enhancer binding factor 1)
- LGR6 (leucine rich repeat containing G protein-coupled receptor 6)
- LHX4 (LIM homeobox 4)
- LMBR1 (limb development membrane protein 1)
- LRIG1 (leucine rich repeats and immunoglobulin like domains 1)
- LRRC2 (leucine rich repeat containing 2)
- MAP3K8 (mitogen-activated protein kinase kinase kinase 8)
- MFSD11 (major facilitator superfamily domain containing 11)
- MSX1 (msh homeobox 1)
- MTSS1 (MTSS I-BAR domain containing 1)
- MYH7B (myosin heavy chain 7B)
- MYO1D (myosin ID)
- MYO1F (myosin IF)
- NAPG (NSF attachment protein gamma)
- NEK9 (NIMA related kinase 9)
- NKD1 (NKD inhibitor of Wnt signaling pathway 1)
- NKD2 (NKD inhibitor of Wnt signaling pathway 2)
- NKPD1 (NTPase KAP family P-loop domain containing 1)
- NLRP11 (NLR family pyrin domain containing 11)
- NOLC1 (nucleolar and coiled-body phosphoprotein 1)
- NOTUM (notum, palmitoleoyl-protein carboxylesterase)
- NPNT (nephronectin)
- NR2F1 (nuclear receptor subfamily 2 group F member 1)
- NUDT4 (nudix hydrolase 4)
- OXGR1 (oxoglutarate receptor 1)
- PAG1 (phosphoprotein membrane anchor with glycosphingolipid microdomains 1)
- PBX4 (PBX homeobox 4)
- PCMTD2 (protein-L-isoaspartate (D-aspartate) O-methyltransferase domain containing 2)
- PCP4 (Purkinje cell protein 4)
- PIM1 (Pim-1 proto-oncogene, serine/threonine kinase)
- PKIG (cAMP-dependent protein kinase inhibitor gamma)
- PKP2 (plakophilin 2)
- PLEKHO1 (pleckstrin homology domain containing O1)
- PPP1R2 (protein phosphatase 1 regulatory inhibitor subunit 2)
- PRMT3 (protein arginine methyltransferase 3)
- PROX1 (prospero homeobox 1)
- PSTPIP2 (proline-serine-threonine phosphatase interacting protein 2)
- PVALB (parvalbumin)
- RAB11FIP4 (RAB11 family interacting protein 4)
- RASL10B (RAS like family 10 member B)
- RASL11B (RAS like family 11 member B)
- RTKN (rhotekin)
- S100A3 (S100 calcium binding protein A3)
- SDK1 (sidekick cell adhesion molecule 1)
- SLC16A1 (solute carrier family 16 member 1)
- SLC7A6 (solute carrier family 7 member 6)
- SLC7A8 (solute carrier family 7 member 8)
- SMAD7 (SMAD family member 7)
- SMTNL2 (smoothelin like 2)
- SNX25 (sorting nexin 25)
- SORBS2 (sorbin and SH3 domain containing 2)
- SP5 (Sp5 transcription factor)
- STX3 (syntaxin 3)
- SYK (spleen associated tyrosine kinase)
- TMEM47 (transmembrane protein 47)
- TNFRSF11B (TNF receptor superfamily member 11b)
- TNFRSF19 (TNF receptor superfamily member 19)
- TNFRSF1B (TNF receptor superfamily member 1B)
- TNIK (TRAF2 and NCK interacting kinase)
- TNNC1 (troponin C1, slow skeletal and cardiac type)
- TREM2 (triggering receptor expressed on myeloid cells 2)
- TTC29 (tetratricopeptide repeat domain 29)
- UGT8 (UDP glycosyltransferase 8)
- VEPH1 (ventricular zone expressed PH domain containing 1)
- WNT11 (Wnt family member 11)
- WNT6 (Wnt family member 6)
- YAF2 (YY1 associated factor 2)
- ZAP70 (zeta chain of T cell receptor associated protein kinase 70)
- ZNRF3 (zinc and ring finger 3)

Gene set: CTNNB1 24651522 ChIP-Seq LGR5+ INTESTINAL STEM Human
Study: PMID:24651522
